Organism: Homo sapiens
Source: TFLink, small- and large-scale evidence (part 2 of 5)

Targets, continued:
AP5S1, LSM1, DGKI, GARS1, PRH1, DMAC2, ACLY, MANSC4, TBC1D1, PTPMT1, ARL14, ARSA, NGFR, ZNF572, CCNJ, SMYD5, FARSA, LDLRAD3, EIF4A3, ZNF580, PTBP3, GFI1, CCDC18, DPM2, RTL3,
GNL3, EVI5, ZNF599, MIMS1, PHACTR1, LMTK3, HDGFL2, CTBS, ACTN4, CCDC66, PITHD1, BNC1, PDHB, DHRSX, ANGPTL3, UBE2D3, USP27X, GGPS1, MAP3K9, EHD1, SMU1, SLC38A8, PGBDF, ANO10, CASP3,
NOS1AP, GRIN2B, KCNS3, SNAI3, TBCCD1, RGS8, NFAT5, KCNJ4, GPN3, NACA, CCN3, SNRNP27, PPT2, AHDC1, HNF1A, SV2C, NOL11, PRRC2B, SLC39A6, CIRBP, NRM, RASAL3, KDELR2, MAP2K5, MFF,
ENTPD2, MDH1, CDC42EP4, KCNH2, F7, DBI, ELAC2, CAMK1, TSHR, AP3M2, RFT1, PRCD, GOSR2, WNT2B, GPR137B, KIF13A, ZDHHC2, S100A10, AKNAD1, NIN, ZFP36L2, WDR49, POLR1A, TMEM223, MMACHC,
METRN, ZNF569, PICK1, BCLAF1, WNK4, ORMDL3, PIP4K2A, PHF21B, ZNF775, ITGAM, VPS72, SLC24A2, GDI2, SPTBN1, ARHGAP11A, SFRP2, PCTP, EMX1, HSPB6, NUP214, SMAD2, CHTF18, MTG2, TAB3, ENKD1,
ASB8, ZER1, SNU13, PDE2A, SRPK3, PTK2, DDX31, ZNF695, YBX1, OTC, YTHDF3, FXYD3, CNN3, CARF, GET1, ZNF384, SMPD3, FOS, RNASE1, UBE2E2, SMIM10L2A, ZNF639, SNAP25, BCS1L, FAM53B,
LOXL4, RAB40C, PLEKHG1, PUS7, RFX3, RPP14, KRTAP4-2, ADI1, GCSH, NPHS1, SON, MICAL3, NUP210L, BCL2, ACSL1, CDIN1, TNK2, CDK3, DIS3L2, DIRAS2, LOC730098, UCK2, AIP, MRPL14, HNRNPUL2-BSCL2,
MMAB, PEPD, CFAP299, ZNF841, WDR36, GMIP, F11, SEC11A, LARP1, ZFX, ASS1, MAGOHB, MTX3, NT5DC1, NEK2, RABGAP1L, SPEM3, DCXR, GTF2E1, TTLL12, OR52K1, TTYH1, INO80B, NR1D2, PRELID3B,
FCMR, ZNF784, SMYD3, DDX28, STAB1, ZNG1E, UFC1, DHX8, RSRP1, CLXN, FGFR3, FSIP2, C8orf89, BCCIP, CDC37, CEP57L1, MEGF11, CREBZF, TMEM87A, RBL2, CDCA3, TM4SF19, NSD3, U2AF1L4, NUP54,
TBCD, SPG7, EOLA1, CCDC33, ZNF660, GAPVD1, CKAP2L, TMEM200B, UQCRC1, FIS1, USP7, WDR5B, FLOT1, G0S2, BCL2L15, CENPA, GRAMD1A, SPNS2, TMEM86A, PDF, DYNLRB2, ACSF2, PPP2R5B, NEDD4L, TSPAN6,
ETV6, MRPS2, ZNHIT2, SCMH1, URI1, NAMPT, TMEM238, MYO1C, ZFP91-CNTF, BTG3, PTPRM, AFF2, PTPRJ, RAB9A, ARG2, C11orf98, BRD7, PNPLA1, CYB561D1, BORCS5, CBR4, HBD, ST7, CWC15, BRSK1,
TTC16, TNFRSF25, CBARP, FMN2, COX4I1, C1D, MARCHF4, MICU3, HAUS3, OAZ2, NEB, MEIS3, KHNYN, N4BP1, GLT8D1, RHBDD1, NCF4, AZU1, ADGRL1, DEPDC5, CRLF3, CNPPD1, CLMN, EFNA1, BCL2L1,
DNAJB14, ANAPC7, GABRQ, ORC1, DNAJC2, STX3, GINS1, NABP2, KCNK1, LRP11, KCTD13, CFAP300, MORF4L1, MYOF, MED8, PUS10, DNAI7, TRAF3IP2, ZNF320, CENPN, CCDC85A, SIRT5, DDB1, MIPEP, JAGN1,
HOXB4, C19orf67, FRMD6, CYTIP, TMEM212, AKNA, PHF2, METTL16, SRGAP1, OPA1, SPATA31H1, EVI5L, RPL10A, RPRD2, FES, INPP5K, TTC39B, CDK16, NDUFC1, TMEM190, PRDX1, VPS26C, PRKCH, HK2, SPTLC3,
ZNF334, EBF1, PAXX, NADSYN1, IGF1R, KLHL8, TNIP3, NSDHL, WDR38, STYX, RBFA, DNAJC6, WIZ, KCNJ2, IGSF1, SIRAL1, RNASEH2C, TRMT1, PACSIN1, RPL27, PLAC9, COLGALT1, TP53INP1, SLC7A6OS, CCDC62,
H3C15, OTUD7B, KLHL17, SMYD4, TGFBI, PLCD4, ZMYND8, POLR1E, CCDC25, TAF6L, CTSV, RCAN2, TRIM40, MRPS31, HENMT1, DPM1, CAPN8, OSBPL1A, TRIM29, UNC45A, DDX51, MYADM, MYBL2, HPCA, ZNF225,
FAM218A, SLC25A25, POGZ, ZNF317, MYO9B, PAXBP1, NPR2, PDCD5, BARX1, SLC16A3, LAMB1, REEP4, SELENON, KIFAP3, SYNGR1, GNG11, TMEM143, THAP1, RFTN1, PCBD2, DDX21, MYOZ3, EEA1, KDM4A, SLC30A4,
PCSK4, GDNF, ADCY10, SCAP, AARS2, COL27A1, RASSF8, RAB3A, RPRD1B, TMEM150A, GLI3, BICRA, IPO8, TP73, RALGPS1, PDE8B, SYSRN, TMPRSS4, ZNF182, TMEM221, SMCR8, LRRCC1, KCTD20, FAF2, MSH6,
C1orf122, KCNS1, FAM227A, P2RY1, LCORL, ZMYND11, SCGN, NPAT, ZNF704, DIABLO, TM7SF2, UBE2R2, MAPK1, SUCLG2, CDH15, ZNF10, KRTAP20-3, GPR45, NEUROG2, MT1H, UBFD1, GMPPA, NDUFB6, RIIAD1, KRTAP4-1,
EMC1, CEP104, CIAPIN1, INAVA, PKLR, HRH3, ORAI1, TBL1Y, BRMS1L, HELT, ACACB, C4orf46, RPP25L, TMEM65, LARGE2, SURF1, CPSF6, INHA, ANK3, ZNF528, SERBP1, CEP78, CES2, PTCHD1, RCN2,
NARS2, MROH7, HNRNPA1, EFR3A, RBBP4, COL4A1, SLC38A12, SLC35A4, GARIN3, PPP1R2, ADGRA2, AUTS2, RBM3, ZNG1C, TP53BP2, EVA1C, TROAP, KHK, TMEM41A, H2BC5, PPP3R1, AIM2, TMEM259, NOL3, COMMD4,
FAM204A, GPX2, NHERF1, ZMYM2, RABGGTA, NR4A2, ASB13, NPRL2, TMEM147, NPHP4, CRCP, MGST3, E2F6, G3BP1, PANK3, ELN, RBP5, EEIG2, SERTAD3, NCOA3, TRAF3, CYB5R2, RFPL4B, RRP1B, INKA2,
RPL41, PRSS51, HPS5, ADGRF1, LHPP, VWDE, SLC27A5, NXN, IL7, MFSD12, PABIR3, SLC25A30, RERE, SERPINB1, CRBN, HEATR6, LUC7L2, SIPA1L3, CHAC1, ZNF746, PPP1R3D, CDA, RGS22, KIRREL1, ZC3HC1,
UTP14A, APOOL, MROH5, PIK3R4, ARF4, THOC5, POGLUT3, NT5C1B, RSAD1, PSME2, ELOF1, MTMR2, EXOC5, VRK3, DENND5A, SCARA3, MAP2K2, RDH14, WHRN, NFYC, PDPR, RNF10, RPL6, SIPA1, ANGEL1,
C11orf65, SPTBN4, PRKD2, ADRM1, NACAD, GNPDA1, ARL5B, LHX6, KIF26A, SBF1, CRYBA2, XKRX, EFNA5, RAB3IP, UTS2B, SLC29A3, DCLRE1C, USP16, WNT9B, TOB1, TENT5A, APCS, PCSK1, CLSTN1, ARHGAP44,
CYP4B1, ALAD, VANGL2, FAM107B, STAM, PELI1, CNFN, POMZP3, ERG, ARHGAP30, UBE2L3, EEF1E1-BLOC1S5, CYP27A1, ZNF319, RBM12B, TUT7, NOP10, XIAP, SOX13, GCNT3, DHX32, FAT4, NDUFV2, BPNT2, SFMBT2,
IFT46, NPPC, PRUNE1, RNF19A, ZNF763, OLIG2, SUCLG1, ABCA9, ALDH18A1, FAM114A1, AAMDC, PUDP, IFRD1, PHF21A, ITGA9, HEMK2, MARCHF5, CDC20B, MZB1, JPH2, MRPS10, CEPT1, TLDC2, ADAM9, SERINC1,
PDE4C, CCDC125, PSMB3, APPBP2, TINAGL1, SLC25A6, PAQR8, C17orf67, SPOCK2, PWWP3A, FAM133B, DYNLL1, SMLR1, SMPD1, BAG5, WDR6, TATDN2, POLN, IRAK2, CHMP6, MARK2, POLD3, VTI1A, NLRP10, DR1,
ALDH1L2, NMT1, NOS3, SPAAR, ZNF543, GARIN4, RASSF9, ZP1, MNDA, JADE3, IRAK4, CNGB3, C9orf152, MRAP2, PSMC5, BUB3, USP9Y, CTSL, ODF2, OGA, TCEAL4, WDR27, SLC31A2, HSPE1-MOB4, RFNG,
HEMGN, ZNF223, ANKRD23, NXPE3, NOM1, SRSF8, SGO2, CDKL1, ATP5PO, TPX2, NDUFB1, IFI16, AMACR, FRAT2, THOC1, PSMA7, COL4A6, SPACA6, BNIP3L, SACK1A, GGT7, EPHA4, GAL3ST4, SLC25A53, FBXO9,
CENPI, ZNF433, VWA8, SUPT7L, NIP7, SLC71A1, ADSS1, ACER3, SACS, ZNF219, TMCO6, TCAF1, PCNX2, CCNI, LURAP1L, TRBJ2-1, C8orf76, AP1M1, PRPF6, FZD8, MYEOV, TTC21B, ENDOV, TLK2, SDE2,
ZNF772, MRPL41, SEMA7A, NALCN, MBD2, C10orf143, ZEB1, RANBP3L, TMEM41B, COLEC10, MRPL50, ODC1, PPIA, ID3, SFXN3, USF3, GALK2, UBL3, DGAT1, RNF187, RPIA, MRPS11, ERBIN, C22orf39, ZNF497,
FOXH1, NLE1, ZCCHC8, CHN1, SPSB4, MTSS2, ZNF561, REXO4, MPZL1, KCNAB1, RNF44, GSKIP, DLX1, SPICE1, ADGRB3, SLC9A1, CLPX, HOXC5, RYR3, TRIM69, ZNF747, MCM8, SYCP3, CD247, CSNK1E,
POLDIP2, GATD1, SPMIP3, PHF3, GPSM1, DKK3, PDXP, TMX4, TRIM3, RBFOX3, TMEFF1, TRAJ2, SPTSSB, MATN1, PPM1M, HMGCS1, BTN3A3, TFAP2C, COASY, SORL1, KANK2, OSBPL7, CCDC42, OR10X1, PPY,
GLB1, NCOA1, PIPOX, ATXN7L3B, CYP7B1, ZNF484, TIPE2, GPR160, H2BC17, NT5DC3, SUPT3H, HBP1, GRB7, FBL, PUM1, REEP3, STRC, PCOLCE2, SMAD5, ANGPTL2, PKD1L3, PLEKHH2, TRIM50, VCF2, MSH5,
SKA2, ZBTB38, SOCS6, ATG4C, COL16A1, CLN3, BRIX1, PLCL1, HM13, LIPH, SLC12A5, GSR, ZBBX, DHX9, BCL2L14, PRAM1, POLL, FTO, GPR75, FAAH2, SLC36A1, IGBP1, KIF20B, PEX2, CA1,
CSK, KYAT3, C19orf73, BRIP1, RNFT1, CFAP418, SF3B2, MTMR12, NAALADL1, ABHD3, FBLN1, CASP14, PPP1R12A, IKBKG, ONECUT2, HP, SYN3, HSPA9, PIBF1, DDX10, LRRC36, CC2D1B, RHPN2, USP37, DOK2,
SNRPB2, LRP1, PIGH, SSX2IP, CXXC4, DEDD2, NFXL1, PIK3C2B, RPL26, MSL3, SHOX2, RPS9, TMEM135, ELL2, HYAL3, CPNE4, RAB40A, SEMA5B, PCLO, SLC60A2, LCAT, SOCS4, MTX2, GPM6A, DNAJC5B,
FTSJ1, ALKBH6, ECH1, HNRNPLL, PHEX, SLC15A4, KCMF1, ZNF292, PCNA, LATS1, NEU4, KIRREL2, UBA1, DNAJC4, KLF4, NBN, ALG9, NCKAP1L, RBMXL1, PGLS, AGAP3, PMPCA, RNF216, OR5B2, ANAPC16,
EXOSC3, ZNF721, UNC50, ODAD4, KIAA0825, H2AC14, ATP5ME, HEBP2, JMJD4, AZIN1, LRRC4C, SLX4, CDKN2AIP, BMF, TTLL10, LMX1B, ATP9A, OIP5, GIPC2, ETNPPL, FGFBP1, UNC5D, MCUB, SMUG1, ATXN7L3,
B4GALNT4, ZNF707, BUD31, LRWD1, PSMD3, SPDYC, AFAP1L1, RNF225, LPIN2, SPACDR, KLRC2, ELMOD2, ICAM1, PDK1, KCTD2, FHL3, DFFB, KLHDC9, CRK, TOP1, PAK2, MKI67, FBXL20, TULP2, TOX,
QTRT2, PHLDB1, ZNF329, TRIM56, PFKFB1, SRSF4, TRIM38, MOV10, RBM23, CMTR2, IGLV1-36, AGK, MTIF2, ST3GAL5, CDYL, RAP2C, PSAPL1, NBPF19, ASXL1, MAGEB1, MANF, PGAM2, FAM91A1, IL1B, HMGXB4,
LDB2, EXOSC8, KBTBD6, SBNO1, SNRPA1, ORC4, TSACC, ANKRD7, RAG2, MRPL55, SIGIRR, UBASH3A, TSPAN3, LTBP3, ARHGEF38, TRMT11, PBXIP1, CDK4, ITGA1, HYAL1, PPP1R12C, MTFMT, EMP1, TRIL, PRKAR1B,
SH3RF3, PDE4A, RNF166, TRGV9, SYT13, CR1L, PLXNA3, TPT1, USP30, PLCXD2, ZNF611, ADPRM, PRSS22, ELAVL3, RAB39A, TOMM22, NLRP12, LIN28B, RAB31, GRB2, ANGPT4, C11orf71, ST8SIA5, BOD1L1, RAB7A,
KRT79, STK33, LRAT, PRRT4, ZFP36, SPINK13, NLRP11, FGF18, M1AP, OCEL1, GABPB2, SPATS2L, ZNF397, NPC1, TMEM126A, IRAG1, ACTMAP, CELA2B, C1S, TAF1, ABCC1, SLC4A2, SCHIP1, CTNNA2, SERPINE1,
ANO7, ZNF354B, IDI1, CRAT, ZC2HC1C, ABHD16A, RAB6A, PDXDC1, TNFRSF6B, MLX, RAC3, BRMS1, PFKFB2, AKAP8L, SDHA, AKR1B15, ZBED11, AP3S2, FBXW8, DHCR7, BFSP1, FAM193A, PRRX1, DHX29, ZNF646,
C10orf71, DMRT1, TMEM217, VSIG10L2, PSIP1, GGNBP2, CSTF1, NEK7, SP4, TRAJ6, GDPD3, PUSL1, NUBPL, CHST7, MYC, PIP5K1A, RUSC1, HECW1, MRPL13, TSC22D1, SFXN5, CPD, CNOT9, KLHL26, EDDM13,
KCNQ4, LIPE, GFUS, PERM1, ZFAND5, PPFIA3, TM6SF1, TAX1BP1, CCDC34, INTS9, CPPED1, CLEC16A, MARVELD2, NCF2, ZNF3, ZNF114, VMP1, MACF1, LINS1, AP5M1, SKAP2, BRD3, PEX5, GFPT2, IRX1,
WDR48, MROH6, KNSTRN, EPHB1, HNRNPA2B1, STK17B, ZNF581, MBD1, EPHA6, RALGPS2, MFAP3L, MRPL48, SVBP, DND1, TPCN2, LACTB, TRAV39, CFAP20, CTSD, THSD4, RBMS2, RABGAP1, PCK2, EIF3K, TGM2,
NAP1L1, ZNF584, POLR2J3, IMPA2, ETFB, MED27, STOM, HYDIN, NDRG2, ZNF221, CNBP, OSGIN1, SPIDR, FTL, GLYAT, PXDN, SELENOS, NDUFB3, STN1, MRPS24, FKBP7, PDK2, RNF24, SYT1, ZNF502,
ZDHHC4, PWWP2B, SDF4, ZNF699, PRMT5, TOX2, TAOK3, UBE2E3, MARCHF9, TRIM37, ANKRD26, DGKQ, MEDAG, TNRC18, UGT2B10, MTA3, C3orf85, RFC4, ST6GAL2, RPRD1A, KRT33A, DEFB113, DNAJA4, GEMIN6, RARS1,
PPT1, SLMAP, TRAV8-4, BMP1, CLCN4, SLK, HGD, H2BC18, CHCHD10, CD24, AP4S1, TSPYL6, ZMYM5, IER3IP1, RHOT1, FAM221B, STX17, SNRNP70, SWAP70, CC2D2A, LIFR, HNRNPH1, RNF17, TIMM10B, CYSLTR2,
ARF6, SLC35B2, HLA-C, CYP7A1, TP53RK, SURF4, PLAT, DCLRE1B, HRCT1, TST, ZBTB49, QTRT1, LIPT1, COPA, ARAF, CLSPN, RGR, HSD11B1L, RFFL, FAM174B, CAPG, CCNL1, OR2T10, FSAF1, OR51J1,
SLC39A13, GPR155, ACSM5, PTPN23, HSD17B1, ACAP1, TMEM185B, ANKMY2, ANKRD44, TMEM242, PKNOX2, AXL, IRX6, MTIF3, KCNJ11, CCR4, ARMC9, GYPA, METTL21A, IQSEC1, TSPAN32, GBP6, KLC4, SAR1B, EPS8L2,
KCTD4, TUBB2A, CNKSR1, TOE1, PABPC1L, TRIM6-TRIM34, RDH13, NME9, ZCWPW1, CHRNE, ZNF771, C5AR1, ITGB7, MED31, WASL, RCOR1, ISYNA1, ATP12A, WDR19, STRN3, WSB2, NUDT21, ZFPL1, STEAP3, FASTKD1,
CCDC136, TRGV5, SPATA31G1, UBALD2, ZHX2, CYP24A1, KY, ECPAS, PLEKHM3, TSEN2, IFT140, VCPIP1, TRNP1, FBXO42, KAT6A, CLIP4, DAW1, PIP4K2B, EPHX1, RPL36A-HNRNPH2, WWOX, ABHD12B, ALDH3B1, GABBR2, CTHRC1,
TMEM108, MAP4, MYOM1, LMTK2, C19orf33, CRYM, CCDC88B, FAM110C, IL16, PKIA, GSPT2, DOCK11, MDH1B, ARHGAP10, DCAF4, SMARCB1, RSAD2, TMEM127, ZNF304, RNF11, DCLRE1A, BCL6, FXR2, NICN1, SPATA4,
AJUBA, DAB2, IPO13, PIGV, MALL, PTPRZ1, FLYWCH1, SLC25A26, GTSF1L, NELFB, MBOAT2, NSMCE4A, CCNB2, FAM3D, PPP1R8, DCAF15, MC5R, MUC12, INTS6L, PIEZO2, HPSE2, REL, CYP2S1, DCTN6, BKGD,
PRR19, ADAM11, ACYP2, CNOT6, WDR77, MRI1, TBX1, AFMID, EBAG9, MOB3A, EPM2AIP1, PHKG2, ZNF625, ORC3, TGFA, FXYD6, LRP4, PEG10, C14orf180, BROX, TNFRSF13C, FSD1L, SOCS7, TMEM220, TBL1XR1,
SMG8, OR5A2, HKDC1, CFAP52, RAB35, SUPT6H, FETUB, NDC80, CSRP1, ZBTB20, SRSF10, TAF1C, NPEPL1, ATP6AP2, SLC25A16, RPS6KB2, AGAP1, CWC27, NMRK2, ABHD8, S100P, TTLL11, DYNLT2B, TRIM21, TBL2,
NSD2, KBTBD3, TTC4, DYNC1I1, METTL3, IKZF3, SLC47A1, LIG1, WDR90, ATL1, PCGF2, LRP12, FLT3LG, LRRC24, DCTN3, DCAKD, MAPK9, ZSWIM4, ATG4A, GLIS3, UGT2B11, RGS2, COPS8, MBIP, AGPS,
USP38, CX3CL1, ZNF256, MOXD1, SLC18B1, CYP46A1, FHIP1A, CCR3, CFAP97, NPPB, BPHL, DNASE2B, CDC123, ZNF557, SULT6B1, CCDC183, MBNL3, KIAA0930, MAFK, YEATS2, ATG5, ROPN1L, HERPUD2, TCEAL1, TMEM18,
AFDN, H1-5, TSPAN19, ATP2C1, HMGCL, GRM1, BEX2, SNCA, PLEKHA6, LENEP, CHST3, TSC22D4, CENPT, GFER, SNX33, DYM, NINJ2, ZNF563, PSMC1, PRDX4, HNRNPK, CHERP, RBPJ, INCA1, ZMYM6,
TPST1, ZXDA, PDRG1, AKR1C4, DGKD, BUD23, TFB1M, MAP3K10, ETNK2, UBAP2, LPIN3, CIMAP3, FRMPD1, PSMC6, PDX1, STIMATE-MUSTN1, SFT2D1, UBN1, ABHD5, PDAP1, CMTR1, AKAP4, SAMHD1, GRN, ATOSB,
HIVEP1, GCLC, DNAAF19, MT-CYB, GSTO1, RITA1, NPIPB8, SIK3, SEMA5A, PMM2, ELSPBP1, SYF2, SDHAF1, CBY3, VTI1B, TMEM184B, ATRNL1, IL18, ULBP2, ACSM1, RAB5A, TTC23L, OPA3, PODNL1, FANCD2,
ITM2A, COX5A, NDUFC2-KCTD14, DUSP28, ATP8B2, SDCBP, GYPC, RPL19, PPP3CA, EPHX2, ZNF180, DZANK1, AKR1A1, ZNF474, RASAL1, MAPK11, EFCAB6, ZNF791, TICRR, FERMT3, LRRC37B, ZNF692, SNX19, GULP1, IFI27L1,
MYB, GNPNAT1, EAPP, RPL8, SLC9C2, ANGPT2, ELF4, FTCDNL1, SLC25A23, CGRRF1, ANKRD6, C22orf46P, CDK19, ODAD2, IGF2, CLDN25, RPS18, TMEM184A, KIAA1614, COG2, CHRDL2, LZTS3, JDP2, DENND3, MMUT,
PPIE, CAPN3, IFITM3, AGBL3, ASAP3, TMEM14B, SYNM, TMEM248, MCOLN3, CNOT8, NKAP, CTPS2, DAP3, DNTTIP1, GOLGA7B, GPR180, FGF13, RFPL2, KPNA5, TFCP2, CD7, TMEM234, ALDOB, CRYAB, TENM2,
RANBP17, RRP8, PHC1, TRIM28, LSMEM2, CCDC90B, CAMP, CEP170, EFL1, COL12A1, SLAIN1, CACNB4, SEC11C, SPMAP2L, NR6A1, EMC10, LCP2, BTBD7, NDUFS3, PLEKHH3, FZD4, NUDT16, PSMA6, RAD21, TNRC6B,
PLG, TMEM100, F11R, PSKH1, CPM, SLC27A4, RAB27A, RUSF1, ANKRD39, DHX16, PSME1, MTR, RAVER2, RPL26L1, ZNF112, SNAI2, NSD1, BICD2, DCAF17, FUT9, STX5, CSNK1G3, RAB4B, SKA1, CPEB1,
PHIP, TMEM233, TBCB, CRABP2, ZNF491, SAXO4, PLXNB1, ZIC1, MTF1, DET1, ADH5, STMN3, CLEC7A, LYG2, SEC16B, CPNE6, KAT6B, RPP21, ARSJ, MOGAT3, PTPN13, MEPCE, TONSL, GP1BB, BOLL,
TRDMT1, PGM2, BPTF, CIDEC, ASCL1, EPHA2, MRPL17, PEX26, CARD14, CUL1, ENHO, TMCC1, FBXO11, MGAT5B, SYT5, CCT6A, ISY1, NRP1, CMSS1, YWHAH, SLC30A7, SLC17A2, ST8SIA1, OSMR, NKX2-3,
MAP4K4, MT1F, TIMELESS, DHX37, B3GALNT2, TMEM106C, ATP1B1, TCF3, TNFSF12, ZDHHC18, DOCK10, VEPH1, PRKD1, CS, ZNF808, NUMB, ARMC8, CYP11A1, PNP, CSPG5, ZNF510, ELOVL3, BRD8, ALG10, TNS4,
PRDX3, RAB8B, DPH7, MAP1LC3B, LETMD1, PRAG1, DAAM2, GEMIN5, BTBD3, ZNF501, C1QTNF1, CPOX, SPATA32, CCDC186, OGFOD3, PTGES, KCTD12, PRM2, GDI1, STK32A, GLDN, CPT1B, LACTBL1, AMFR, PAQR3,
TES, ICAM3, MTHFD2L, ZC3H3, TOMM40L, ZFHX4, NHLRC1, SLC46A1, PLEC, AAAS, CCDC8, ABCG5, CLP1, PIGN, CZIB, CDC42BPG, GTF3C1, TMEM144, PLLP, SCAMP4, MT1G, ANXA3, SEPTIN12, CFL1, LAMB2,
ACP2, ASB6, PEBP1, TRAM1, ZDHHC3, PEX11B, LDAF1, TCF7, GLA, TMEM164, PPP2R5E, HRH2, UBE2Q1, AMOTL1, CNOT11, ZNF358, CDO1, PXT1, TLCD1, HIVEP2, CD2BP2, YME1L1, AXIN2, LETM1, TCEANC,
MED7, PRELID1, STAT3, TAF8, TMEM256, ERLIN1, TMEM183A, METAP2, MYO7A, ANG, IDH2, DNAJA1, CLN6, PYURF, IQCE, RAP1GDS1, EIF5A2, S100A5, DDX49, SLC22A23, ATP6V1F, LINGO1, CCT4, CPLANE2, ARLN,
ZNF350, CUTA, FBXO31, HDAC3, ORC2, CUL2, RPS11, HRK, MED12, ARSB, VGLL4, ZBTB33, STPG1, SLC25A48, ZNF181, FBLN2, POM121, SLC45A2, UBN2, YKT6, BUB1, SH2D1B, TCTN3, IGLJ4, FHOD1,
PROS1, SLC9A2, TOM1, SETD1B, ZNF140, ZNF682, ROCK2, S1PR5, NFATC3, CAST, PREP, GRK4, MAPT, TIMM22, BPIFB1, TRMT9B, TMEM79, CFAP65, SNX30, FGF2, PRICKLE1, DUSP5, SERINC3, DNAH1, IRF2BP1,
ATP2B4, C3orf52, FMR1, RAB2B, SLC7A1, ZFAND4, CHKA, ITPKC, DRAM2, FOXD3, SERPINA7, PCDHGA3, NUDT7, TRIM13, STARD3NL, HMMR, TM4SF4, NR1I3, ACSBG2, CDAN1, MEGF9, ENPP3, FRAT1, TRIM66, CSAG1,
TCHP, NEIL2, EFHB, TFF3, AADAC, CCDC80, PTPN14, CRYZL1, DMC1, C1orf52, SDHC, EML3, SCUBE2, LCA5L, MACC1, FABP4, ADAMTS6, MTREX, PLA2G1B, SHISA5, ITGB5, MSI1, TENT2, NCR1, GMEB2,
KBTBD4, PAQR4, UBE2A, TRPC4, ATG14, TLR10, PEX10, RNF224, RAPGEF5, ZBED2, AQP11, DSPP, ACOT9, CHRD, QSER1, UGT1A5, STAT5B, ANKRD13D, RAB15, TMEM263, ACTR3B, SAMD12, SHROOM3, PEX16, ZNF143,
EPN1, F13B, TMEM177, CDK15, TXNL4B, CECR2, DYNLT4, DARS1, MTRNR2L1, BLNK, CNOT7, CDKN1A, PAQR9, DVL2, NOTCH2NLA, RADIL, TOP2B, GREB1, LCMT1, IGFBP4, SLC7A5, NRXN1, DOLK, IZUMO4, IGLV6-57,
CNOT6L, COPRS, CCL2, WDSUB1, TAF10, ALDH2, KIF5B, BATF2, SLC6A8, CHI3L2, ATP5PB, MAP2, ZSWIM9, PANX2, ZXDB, HUS1, ABCC5, OR5B3, ODAM, ARHGEF6, ZNF783, FLAD1, ZNF654, PROX1, DZIP1L,
TSEN15, PRR12, MFRP, HYCC1, PTPN3, FBXO36, CAB39L, RABGGTB, FNBP1L, IGLV3-32, ERMN, KPNA1, BLTP3B, CXorf66, GGN, SEPHS1, LMAN2, FAM162B, EIF2B3, GDA, ALDH1A3, APPL2, PAIP1, OR2L13, CARMIL3,
PGBD4, TTPA, IGLV3-22, JPT1, CSF1, GYS1, RBMS3, PPP6R2, NPR1, NBAS, RBM18, MAPRE2, MFNG, SFI1, IDH3B, PDE3A, TEX12, STPG4, ZFP28, EFNB1, ACADVL, ATL3, WDR55, GMPR, GTPBP1,
LAMTOR1, COX7A2L, NYAP1, OGT, DHX33, TM9SF3, AFP, GLIS2, MYH7B, TRAC, GABBR1, RNASEH2B, TUBA4B, DHX35, TMEM115, SESN2, TMEM39A, ABCC10, CRELD1, ERGIC1, SYPL1, SUZ12, LHFPL5, SFTPD, CISH,
ZNF394, GFRA2, RGCC, CSF3, SURF2, C8orf33, GRAMD2B, MUC1, AMZ1, ICMT, OSBPL3, SYNE2, SLC25A3, KIF3B, PPM1E, UCP2, FANK1, GSTCD, DRG2, ANAPC4, RAB40B, GPR161, PDIA5, NXT2, SIK2,
PEX11A, ADAM22, CHMP1A, PALM3, C1orf226, CASQ1, FBXO17, TNFRSF18, TMEM94, ATXN7L1, TGFB3, EFNA4, DNMT3A, LRRC20, TMEM275, CERS2, AXIN1, UROC1, DZIP1, MGLL, TREML1, IST1, LSG1, CCT2, QSOX1,
TICAM2, NDUFS4, SEMA4F, DOCK1, SOD1, PLPP3, VIPAS39, TMEM72, NUP62CL, KIAA1143, PTCH2, PHF24, MEF2B, RAB33B, KCTD1, XPNPEP2, CNOT10, NCLN, TMPRSS12, THBS3, BCL7C, TRIM16L, ADGRL4, SUN5, SSR2,
MAP3K8, CTU2, ZNF26, OBSL1, CARM1, LRRC70, CARD6, ANAPC2, ITGA10, SHCBP1L, PPP2R5C, SDC3, PRG2, YIPF4, TM2D3, KCNQ2, KIF18A, TNPO3, ZNF862, CHAMP1, TRAF6, DPH1, AGGF1, RNF220, LSM10,
RASGRF1, TPRG1L, CYP3A43, TXN, XIRP2, SLC4A5, CHD2, TMEM54, DCTN5, SPTSSA, UBL5, HOXB2, PUM2, MAP2K7, ANKRD63, STX16-NPEPL1, OXER1, PRR13, LDHA, CNOT2, MTRNR2L8, ST8SIA6, ACOT1, SSR3, NDUFC2,
CACNA1G, TMEM120A, PIWIL3, LRCH4, XPO7, FARSB, EXOSC4, CNST, INTS6, NEURL1, MAPK15, LGMN, PTPRR, PNCK, TMEM126B, ERCC3, SAMD4A, RBL1, SLC33A2, HES4, CFTR, NUP93, ZZEF1, ZNF888, CHCHD4,
HECTD2, NDUFA7, HECA, TMEM145, NUP58, R3HDM1, PITRM1, KIAA0513, DSCR8, CFLAR, CHD1, VAMP3, PRPH, RILP, DYRK2, RNMT, HRH1, MS4A6E, UPRT, BTF3, SLC25A14, LCNL1, GPR82, TRAPPC10, KCTD6,
DDR1, IFTAP, KALRN, COMMD6, TATDN1, CDK6, SAMD9L, PARPBP, PHLDA1, SPO11, TESMIN, ADGRD1, EBP, TSNAXIP1, ALS2, RPL3L, ZNF189, ZNF32, INO80C, MBOAT7, GPR137C, MAP3K7CL, C8orf74, PTP4A3, ZNF792,
CDKN2C, TEX26, WBP1L, GYG2, RASEF, RBBP9, CADPS2, CD22, GINS4, ALG1L1P, SIT1, TXNIP, TCEANC2, MRPL19, POU3F2, S1PR1, RALGAPA2, MRPS26, TLR3, SFPQ, ITLN2, UBIAD1, MEX3D, CA11, DUS2,
DBP, TRANK1, ST6GALNAC5, FAM187A, TBC1D22B, DIAPH1, ZNF117, PSMA3, APCDD1L, SHLD3, GRIA1, SLC39A11, PGP, DAXX, TUSC1, BLOC1S3, ACTR8, NT5C3B, SYT4, MXI1, LYRM2, OTUD5, TUBB1, HYPK, HAPSTR1,
MATCAP1, RAB3GAP1, HEY1, FCRLB, GABARAPL1, DLD, GLUD2, CITED4, TRAV8-6, RSPH6A, MIER2, HSPG2, TNFRSF11A, CTH, AREL1, ARMCX3, TBC1D23, TREX1, LRRC56, XRCC5, HSPB8, FXYD5, RNF183, POU2AF3, ZC3H12B,
TSHZ3, UCN2, PYROXD1, GPAM, SKIDA1, CTIF, TMEM132B, ZNF92, DLEC1, LYPD6, REPIN1, MLLT6, SLCO1B1, HS3ST4, ZBTB6, TENT4A, GNPDA2, DSC3, BIVM, OTX1, MYLK4, LTBP2, PUF60, LIPT2, B3GALT6,
SLIT3, GPC6, SOCS2, CDADC1, PHKB, TRAPPC2L, ETFRF1, SH2B1, VPS29, HS3ST3A1, GPR18, FOXO6, CXXC1, ZNF479, UBE2O, AEBP1, KCNJ15, CHTF8, MYL4, CHIC2, PMF1, GATD3B, LGALS1, MAGI3, FZD9,
WFDC2, GLS2, NANOS1, KIAA1586, ST6GALNAC4, OR3A1, SMAD3, VNN2, CHMP2A, SPSB2, VRTN, CTXN1, DELE1, SAR1A, SAP130, TRBJ2-4, EXOC6B, LYRM7, RAD54L, REST, IMPA1, RNF43, ATP6AP1, DYNLT3, UGT2B17,
ZMYND15, ARL11, BEX4, TXK, NANS, B3GNT8, LAMTOR4, MAP3K14, CDKN1B, MAP4K1, S1PR2, EMX2, BLOC1S5-TXNDC5, RPL36A, FAM216A, ARHGAP26, SHTN1, GNG7, COL4A2, CTNNBIP1, MT-CO3, ENDOG, PIF1, BCR, CEP83,
LPL, USP42, SLAMF7, OSBPL8, ZNF860, EFNA3, POC1A, TFDP1, ACADM, CINP, CCNDBP1, LOXL1, S100A9, APOBEC2, ZNF222, RIC8B, TRAF4, NCBP1, SALL2, ACVRL1, MCUR1, CHD3, ZNF540, ZNF594, RPE,
RNF215, FAM32A, HEATR5B, CD59, MYRFL, GARIN1B, SLC6A13, MORC2, IL4I1, FGFBP3, MICU2, DST, CYP2C8, DDC, PLEKHF1, CCDC7, BIVM-ERCC5, MAGEA12, SLC10A2, HSPA12B, TFCP2L1, SULT1A1, PNISR, SPAG16, DDHD1,
INPP5J, EEPD1, EPS8, EIF3G, RC3H2, TIPIN, HPX, PPP1CC, RAB10, EXTL3, NFIL3, WWP1, PUS3, GCLM, NTMT2, CHD7, HSBP1, ASB5, MYBPHL, MRPL35, TRIP4, SPECC1, NPHP1, PNMA8B, CBX6,
PALS2, HACD2, DGKG, CPNE2, ZNF512, CDK10, ABHD12, MGAT1, BRD4, ARHGEF9, GNAS, RNF185, EMC9, ST6GALNAC1, NDUFV1, NKX3-1, CFAP92, NUDT1, ARL6IP4, SQLE, NPTXR, RIC1, PCED1A, SLC38A3, FAM124B,
EMG1, PSORS1C1, EPB41L2, ZDHHC1, RTP3, IGSF9B, CSRP2, E2F5, NME2, PHF1, TAPBPL, THRAP3, HMOX2, MAJIN, GNG12, ARK2C, TENM1, CFAP276, GTF3C3, ZNF34, TMEM161B, FKBP1B, HEMK1, KPNA4, PTPDC1,
LAMC2, PLEKHG6, ZNF804A, MTCH2, KCNAB2, PAPPA, CYP1B1, ZBTB41, CHMP4A, EPG5, PEDS1, SPMIP5, ERFE, ARHGEF3, ARID4B, CDC45, CHMP1B, LSS, TRIM32, NUDT16L1, MED28, EOGT, SLC47A2, PRDX5, ALPK3,
FRMD5, C1QL1, HRC, RSBN1, PHOSPHO2, GTPBP10, ALDH9A1, SAMD13, DUSP10, BUB1B, KCNQ5, GPNMB, RAB18, ELP6, EPHA5, SLITRK4, SMARCAL1, PEX5L, HMCES, PSMD7, PNPT1, GAB2, ASB16, TFB2M, KCNE3,
SART1, IL4, GOT2, SPNS3, DBT, C6orf58, SLC9A8, FRAS1, SKP1, ZNF229, SMIM10, PRX, ADRA2B, LIN9, DDX3Y, DSP, EAF1, SAFB2, AAMP, GRM2, HERPUD1, SGSM3, PDE7B, DNAJC24, COPG1,
KCTD3, PRR3, POLD4, ARL1, GPR152, GID4, CFAP161, GAD2, CHRNA5, NLRP3, EZH1, ZCCHC24, SRM, GYS2, ANKRD36, USP18, SYTL2, MRPL57, PMEL, SUMF2, SPACA3, PLOD3, KRABD5, ZNF142, HOXA11,
ZNF846, GBP3, CALB2, AOX1, DERPC, ALKBH5, CCDC157, RIN1, FRY, ACY1, THAP12, SEMA4C, CFAP221, DGKE, MUC4, AGMAT, ECT2, WRN, IL20RB, CCDC38, ZNF25, CIT, RPS16, RPL18A, AQP3,
CBR1, CEP128, GPR20, CCDC6, ZNF493, SHPK, POLR2A, DYNC2LI1, KCNN1, NDFIP2, GPT2, CPNE3, CGB1, ENAH, FCHSD1, FLT4, UBAC1, IGSF3, PRDX6, DNAJC5, IFI30, HAUS7, FDPS, VPS11, TMED7,
UQCR10, FERMT2, PLCZ1, TRAPPC3, TIFAB, ZNF165, EIPR1, TMPRSS6, PLEK, SS18L1, KIF3A, HHATL, RCN1, NDUFB4, HRG, MS4A3, CA13, SRCIN1, GLMN, IGLV3-19, ZBTB40, TNFSF13, MMP25, RUNX3, ADORA2A,
C8B, ZBTB7C, KLHL28, DUSP13B, EXOC4, PI4KB, TRIM2, HPRT1, ZNF184, DSTN, MANBAL, CGA, CORO1A, SLC19A1, DENND6A, TNFAIP6, H2BC4, MTHFD1, RUNX1, GSTO2, RIOX2, RPS27A, PBRM1, ARID2, RPS26,
PTGDR2, MRM3, ENTR1, POLR1D, TANC1, ZNF490, CERK, CDH5, SOX11, ZNF764, HACD1, NISCH, FKSG49, HIVEP3, UHMK1, POLE, SPAG9, CIMAP1C, S100A8, CPSF2, EIF5B, LANCL2, MOGS, LIF, SCAI,
GRIN2A, MNMIP1, PRKCSH, ENOSF1, AK1, MTTP, TMEM9, TUBG1, WRNIP1, RAP2A, ASIC3, MXRA8, CACUL1, CORO6, PTPRK, ATF3, PRRT1, FBXW4, VPS9D1, FH, FKRP, HPCAL4, TWF1, IAH1, ADRA1A,
TPPP, ZNF83, SLC30A5, TRPM1, CORO2B, PIGF, DEMA1, ZNF441, TRA2A, YDJC, PBK, SH3GL2, SLC2A1, HMGA2, PRR5-ARHGAP8, HELQ, MTOR, RACK1, IFT88, MTO1, ARGLU1, EGR2, UGP2, SYT14, CCNH,
ZNF202, KYNU, RAB24, TCF4, RAB11FIP3, VPS37A, GK5, DCP1A, SHLD1, RASGRP4, CLDN11, TRBV6-1, KRT25, SHBG, IPMK, NIFK, GRAP2, ETHE1, EFHD2, COPS5, TRAJ7, NOL4, PPP1R15B, PTMA, ZDBF2,
GCH1, MESP2, FRK, CAPN11, NAP1L4, GPR6, ARNT, NDUFB9, MYO5A, ARRDC2, CCDC57, BIRC2, LEAP2, TMEM74B, LRRC42, RHOF, FBXO3, TRIP13, OR2B3, EPS8L3, CNIH3, PTX3, SERINC4, ELAC1, OR6C70,
SLC25A38, CGNL1, SHISA2, ZNF419, PAPSS1, CST6, ATRN, EMILIN2, PHB1, DLL3, BLVRA, ZNF546, APMAP, ZC3H7A, BCL2A1, CHCHD2, HFM1, SMCHD1, RIBC2, PYGB, HUNK, CRIPT, LNX1, AP2M1, WDR82,
C14orf132, PFDN6, NEURL4, OAS3, CLU, ATP5MC2, CLDN22, CCNG2, EFR3B, ZNF865, TYRP1, ERG28, RAB5B, PDE11A, PRDM5, ZCCHC17, AKAP5, SLC30A10, CIMAP1B, TTR, ADCY3, GABRR1, LINC02898, RARA, FAM186A,
TMC8, QPCT, SINHCAF, PCDHGB6, ARHGEF19, IQSEC2, CFI, DCUN1D1, TCTA, SYT11, ATF5, PLXNA4, ALS2CL, GADD45G, OR2V1, CELSR3, SYTL5, SESTD1, PPARA, GPR150, FPR1, RASSF7, DOK7, TLL1, PCDHGA10,
SLA2, TRIB2, RPL7, RBM7, OTUD1, ANKRD13C, BAZ2A, SNRPN, POU2F1, TSPYL2, TRAF7, SETDB1, ISX, TOR2A, PPIB, TPD52L2, GPSM3, AGL, SH3RF2, GOLGA4, PAFAH1B1, CACHD1, PRPSAP2, AJM1, MTURN

Transcription factor: JUND (JunD proto-oncogene, AP-1 transcription factor subunit)
